Organism: Homo sapiens
Source: Harmonizome dataset GeneRIF Biological Term Annotations
Set type: biological term
Association: gene-biological term associations from literature-supported statements describing functions of genes
Measurement: association by literature curation

Genes (9):
- TNF (tumor necrosis factor)
- PRKAA1 (protein kinase AMP-activated catalytic subunit alpha 1)
- PPARG (peroxisome proliferator activated receptor gamma)
- CCL2 (C-C motif chemokine ligand 2)
- NFKB1 (nuclear factor kappa B subunit 1)
- MMP13 (matrix metallopeptidase 13)
- PDK1 (pyruvate dehydrogenase kinase 1)
- EGR1 (early growth response 1)
- RELA (RELA proto-oncogene, NF-kB subunit)

Set: ciglitazone
An aromatic ether that consists of 1,3-thiazolidine-2,4-dione with position 5 substituted by a 4-[(1-methylcyclohexyl)methoxy]benzyl group. A selective PPARgamma agonist. (Chemical Entities of Biological Interest Ontology, CHEBI_64227)
